# Metaphyseal Chondrodysplasia

Organism: Homo sapiens
Source: Rat Genome Database disease ontology annotations
Evidence codes: IAGP association of genotype and phenotype

Genes annotated directly (4):
- COL2A1 (collagen type II alpha 1 chain): IAGP from ClinVar PMID:22791362
- ARSL (arylsulfatase L): IAGP from ClinVar PMID:12567415
- FBN1 (fibrillin 1): IAGP from ClinVar PMID:19012347
- TRPS1 (transcriptional repressor GATA binding 1): IAGP from ClinVar PMID:25741868

Further genes annotated to more specific terms (3):
COL10A1 CWC27 MMP13

Identifier: DOID:9000073
Parent terms: is a osteochondrodysplasia
Child terms with annotated genes: Schmid metaphyseal chondrodysplasia (1); Metaphyseal Chondrodysplasia, Spahr Type (1); Metaphyseal Chondrodysplasia with Retinitis Pigmentosa (1)
